microRNA set: Tmtc1
Species: Mus musculus
Database: miEAA, miRTarBase mature

microRNAs (3):
mmu-miR-362-5p mmu-miR-758-3p mmu-miR-149-5p
